positive regulation of DNA replication initiation
Aspergillus nidulans FGSC A4, Gene Ontology annotations

Any process that activates or increases the frequency, rate or extent of DNA replication initiation involved in mitotic DNA replication.

Identifier: GO:1903468
Synonyms: positive regulation of DNA replication initiation involved in mitotic cell cycle DNA replication; up regulation of DNA replication initiation involved in mitotic cell cycle DNA replication; up regulation of DNA replication initiation involved in mitotic DNA replication; up-regulation of DNA replication initiation involved in mitotic cell cycle DNA replication; up-regulation of DNA replication initiation involved in mitotic DNA replication; upregulation of DNA replication initiation involved in mitotic cell cycle DNA replication
Parent terms: is a positive regulation of DNA-templated DNA replication initiation; is a positive regulation of mitotic cell cycle DNA replication; is a regulation of mitotic DNA replication initiation
Regulates: positively regulates mitotic DNA replication initiation
Aspect: biological process
Evidence codes: IEA electronic annotation

Genes annotated directly (1):
- ANIA_03450 (serine/threonine protein kinase CDC7): involved in, IEA
